microRNA set: USP31
Species: Homo sapiens
Database: miEAA, NPInter mature

microRNAs (43):
- hsa-miR-103a-2-5p
- hsa-miR-106a-3p
- hsa-miR-106b-3p
- hsa-miR-10a-3p
- hsa-miR-1208
- hsa-miR-1270
- hsa-miR-130a-3p
- hsa-miR-135a-5p
- hsa-miR-135b-3p
- hsa-miR-143-3p
- hsa-miR-145-3p
- hsa-miR-17-3p
- hsa-miR-182-3p
- hsa-miR-188-3p
- hsa-miR-19a-3p
- hsa-miR-19b-1-5p
- hsa-miR-19b-2-5p
- hsa-miR-20a-3p
- hsa-miR-20b-3p
- hsa-miR-23b-3p
- hsa-miR-25-3p
- hsa-miR-3135a
- hsa-miR-3148
- hsa-miR-342-3p
- hsa-miR-363-5p
- hsa-miR-367-3p
- hsa-miR-372-3p
- hsa-miR-374a-3p
- hsa-miR-424-3p
- hsa-miR-4253
- hsa-miR-4295
- hsa-miR-519a-3p
- hsa-miR-519b-3p
- hsa-miR-519c-3p
- hsa-miR-519d-3p
- hsa-miR-526b-3p
- hsa-miR-548t-5p
- hsa-miR-574-3p
- hsa-miR-620
- hsa-miR-659-3p
- hsa-miR-92a-1-5p
- hsa-miR-92b-3p
- hsa-miR-93-3p
